Organism: Mus musculus
Source: Alliance of Genome Resources disease annotations
Evidence codes: IEA electronic annotation

Associated genes (1):
- Idh3b (isocitrate dehydrogenase 3 (NAD+) beta): implicated via orthology, IEA based on IDH3B (Hsa)

Disease: retinitis pigmentosa 46
A retinitis pigmentosa that has material basis in mutation in the IDH3B gene on chromosome 20p13.
Identifier: DOID:0110409
Synonyms: autosomal recessive retinitis pigmentosa, IDH3B-related; IDH3B-RELATED CONDITION; IDH3B-RELATED DISORDERS; RP46
Parent terms: is a retinitis pigmentosa
